Organism: Homo sapiens
Source: Gene Ontology annotations (part 3 of 9)
Aspect: cellular component
Further genes annotated only to more specific terms: 5567
Evidence codes: EXP inferred from experiment; HDA high-throughput direct assay; IBA biological aspect of ancestor; IC inferred by curator; IDA direct assay; IEA electronic annotation; IGI genetic interaction; IMP mutant phenotype; IPI physical interaction; ISO sequence orthology; ISS sequence or structural similarity; NAS non-traceable author statement; TAS traceable author statement

Genes annotated directly, continued:
- EID1 (EP300 interacting inhibitor of differentiation 1): located in, EXP PMID:11223246; IEA
- EID3: located in, EXP PMID:15987788; IEA
- EIF1: located in, TAS PMID:10347211; IDA PMID:12426392; IEA
- EIF2A: located in, IDA PMID:12133843
- EIF2AK2: is active in, IDA PMID:21123651; IBA | located in, IDA PMID:15121867; EXP PMID:21029237; EXP PMID:22214662; EXP PMID:26705305; 1 more
- EIF2B1: located in, IDA PMID:11323413; IDA PMID:9235896
- EIF2B2: located in, IDA PMID:11323413
- EIF2B3: located in, IDA PMID:11323413
- EIF2B4: located in, IDA PMID:11323413
- EIF2B5: located in, IDA PMID:11323413; IDA PMID:12426392; IEA
- EIF2D: located in, IDA PMID:20566627; TAS PMID:2482295; IEA
- EIF2S1: is active in, ISS | located in, IEA
- EIF2S2: located in, IDA PMID:12426392
- EIF2S3: located in, IDA PMID:12426392
- EIF3A: located in, NAS PMID:9150439; IEA
- EIF3E: located in, IDA PMID:10504338; IEA
- EIF3G: located in, IDA PMID:12426392; IEA
- EIF4A1: is active in, ISS PMID:35951695 | located in, IDA PMID:12426392
- EIF4A3: located in, IDA PMID:10523622; ISS; IEA
- EIF4E: located in, EXP PMID:10856257; IDA PMID:12554669; IDA PMID:1384058; EXP PMID:15657436; 6 more
- EIF4E2: located in, IDA PMID:23991149; IEA
- EIF4EBP1: located in, EXP PMID:22684010; IEA
- EIF4EBP2: is active in, IDA PMID:30765518 | located in, ISS; IEA
- EIF4EBP3: located in, EXP PMID:22684010; IEA
- EIF4ENIF1: is active in, IBA | located in, TAS PMID:10856257; EXP PMID:22090346; IDA PMID:28216671; IEA
- EIF4G1: located in, IDA PMID:17984221; IMP PMID:18426977; IDA PMID:23814182; IEA
- EIF4G3: is active in, ISS (part of spermatid) PMID:35951695 | located in, IEA
- EIF5: located in, IDA PMID:12426392; IEA
- EIF5A: located in, EXP PMID:10944119; IDA PMID:12210765; IDA PMID:17187778; EXP PMID:19379712; 3 more
- EIF5B: is active in, IBA | located in, IDA PMID:12426392; ISS; IEA
- EIF6: located in, IDA PMID:12426392; IEA
- ELANE: located in, IDA PMID:19506020; IEA
- ELAVL1: located in, IDA PMID:14517288; EXP PMID:17632515; EXP PMID:18285462; IDA PMID:19029303; 1 more
- ELAVL4: located in, EXP PMID:21088113; ISS; IEA
- ELF3: located in, EXP PMID:10391676; EXP PMID:15169914; EXP PMID:17060315; IEA
- ELMO1: located in, IDA; IDA PMID:11595183; IEA
- ELP1: located in, IDA PMID:11714725; EXP PMID:11818576; IDA PMID:22854966; IEA
- ELP2: located in, NAS PMID:11714725; EXP PMID:11818576; IEA
- ELP3: is active in, IBA | located in, IDA; IDA PMID:11714725; IDA PMID:11818576; EXP PMID:19185337; 3 more
- ELP4: is active in, IBA | located in, IDA PMID:11818576; EXP PMID:11889558; IDA PMID:22854966; IEA
- ELP5 (elongator acetyltransferase complex subunit 5): located in, EXP PMID:16850183; IDA PMID:22854966; IEA
- ELP6: located in, EXP PMID:22645656; IEA
- EMC2: located in, IDA PMID:22119785
- EMC8: located in, IDA PMID:22119785
- EMC9 (ER membrane protein complex subunit 9): located in, IDA PMID:22119785
- EMD: located in, IDA (part of kidney epithelial cell; part of epithelial cell of cervix) PMID:27534416
- EML3: located in, IDA PMID:18445686; IEA
- EML4: located in, NAS PMID:10995578; IDA PMID:16890222; IEA
- ENC1: is active in, IBA | located in, IDA PMID:19424503; IEA
- ENDOU: located in, TAS PMID:2350438; IDA PMID:6755403
- ENDOV: is active in, IBA | located in, IDA PMID:23139746; IDA PMID:23912718; IDA PMID:27573237; EXP PMID:31703097; 2 more
- ENO1: located in, IDA; EXP PMID:10802057; IDA (part of cardiac myoblast) PMID:15459207; IDA PMID:25468996; 1 more
- EP300: is active in, IDA PMID:12929931 | located in, EXP PMID:20940255; IEA
- EPB41L4B (erythrocyte membrane protein band 4.1 like 4B): located in, IDA (part of keratinocyte) PMID:23664528; IEA
- EPM2A: located in, EXP PMID:11001928; EXP PMID:11220751; IDA PMID:11739371; EXP PMID:11883934; 8 more
- EPN2: located in, EXP PMID:10567358; IEA
- EPRS1: is active in, IBA | located in, IDA PMID:10791971; NAS PMID:32644155; IEA
- EPS8L2: located in, EXP PMID:14565974; IEA
- EPS8L3 (EPS8 signaling adaptor L3): located in, IDA PMID:14565974; IEA
- ERBIN: located in, IDA PMID:11375975; IDA PMID:23524970; IEA
- ERC1: located in, IDA PMID:15218148; ISS; IEA
- ERCC1: located in, EXP PMID:24036546; IEA
- ERCC2: located in, IDA PMID:20797633; IDA PMID:23585563
- ERCC6L2: located in, IMP PMID:24507776
- ERGIC2 (ERGIC and golgi 2): located in, IDA PMID:17980171; IEA
- ERI1: is active in, IBA | located in, IDA PMID:16912046; ISS; IEA
- ERICH3: located in, IDA PMID:33230203; IEA
- ERMAP: located in, EXP PMID:11783959; IEA
- ERMN: located in, IDA PMID:20934411
- ERN1: located in, IDA PMID:19622636
- ERRFI1: located in, TAS PMID:10749885; ISS; IEA
- ERVK-6: located in, IMP PMID:10516058; IDA PMID:10557333; IMP PMID:11000203; IEA
- ESR1: located in, IDA PMID:17505058; IDA PMID:22693546; EXP PMID:24498420; IEA
- ESRRA: located in, IDA PMID:21190936; IEA
- ESX1: located in, IDA PMID:15235584; IEA
- ETF1: located in, IDA PMID:12426392; NAS PMID:16777602; IDA PMID:24486019; TAS PMID:7990965; 1 more
- ETFBKMT: located in, IDA PMID:23349634; IEA
- ETHE1: located in, IDA; EXP PMID:12398897; IEA
- ETNK1: is active in, IDA PMID:11044454; IBA | located in, IEA
- ETS1: located in, EXP PMID:19377509; IEA
- EXOC1: located in, IDA PMID:16181645; EXP PMID:19889084; IEA
- EXOC5: located in, TAS PMID:9119050; IEA
- EXOSC10: located in, IDA PMID:17545563; IDA PMID:20531386; IEA
- EXOSC2 (exosome component 2): located in, IDA PMID:17545563; TAS PMID:8600032; IEA
- EXOSC3: located in, IDA PMID:17545563; IEA
- EXOSC4: located in, NAS PMID:11110791; IDA PMID:17545563; IEA
- EXOSC5 (exosome component 5): located in, NAS PMID:11110791; IEA
- EXOSC8: located in, IDA PMID:17545563; IEA
- EXOSC9: located in, EXP PMID:11782436; IDA PMID:17545563; IEA
- EYA1: located in, EXP PMID:12500905; IDA PMID:19497856; IEA
- EYA2: located in, EXP PMID:10906137; EXP PMID:12500905; IEA
- EZHIP: located in, EXP PMID:30923826; IEA
- EZR (ezrin): located in, IDA PMID:23106337; IDA PMID:25554515
- F8A1: located in, IPI PMID:16476778; IEA
- FABP4: located in, TAS PMID:16130169; TAS PMID:2481498; ISS; IEA
- FABP5: located in, TAS PMID:16130169; EXP PMID:24692551; IDA PMID:8092987; IEA
- FABP6 (fatty acid binding protein 6): located in, EXP PMID:17909007; TAS PMID:7588781; ISS; IEA
- FADD: located in, IDA PMID:22510408; EXP PMID:24204270; IEA
- FAM107A: located in, IDA PMID:28604741
- FAM111A: located in, IDA PMID:23093934; EXP PMID:37607234; IEA
- FAM111B: located in, IDA PMID:36610347; IDA PMID:37342232
- FAM120A: located in, EXP PMID:19015244; IEA
- FAM174C: located in, IDA PMID:16847563
- FAM181A: located in, IDA PMID:28891297
- FAM193A: located in, IDA PMID:36897777; IEA
- FAM193B: is active in, IBA | located in, IDA PMID:21177767; IEA
- FAM47E (family with sequence similarity 47 member E): located in, IDA (part of renal glomerulus) PMID:25231882; IDA PMID:33376131; IEA
- FAM81A: located in, IDA PMID:31429579; IEA
- FAM9B: located in, IDA PMID:34507348; IEA
- FANCA: located in, TAS PMID:9398857; IEA
- FANCC: located in, TAS PMID:9398857; IEA
- FANCI: located in, IDA PMID:18445686; IEA
- FANK1: located in, IDA PMID:27060496
- FAP: located in, NAS PMID:10644713; IEA
- FARP2: located in, IDA PMID:12351724
- FARSA: is active in, IBA | located in, NAS PMID:20223217; TAS PMID:9177188; IEA; ISS
- FARSB: located in, TAS PMID:10049785; NAS PMID:20223217; IEA
- FASN: is active in, IDA PMID:17081065; IBA | located in, IEA
- FAU: located in, EXP PMID:23636399; NAS PMID:25901680; IEA
- FAXDC2: located in, IDA PMID:27689744; IEA
- FBLIM1: located in, IDA (part of keratinocyte) PMID:18528435
- FBP1: is active in, IBA | located in, IDA PMID:20096900
- FBXL14: located in, IDA PMID:19955572; IEA
- FBXL15: located in, IDA PMID:21572392; IEA
- FBXL17: located in, IDA PMID:24035498; IEA
- FBXL19: is active in, IC PMID:22660580; IC PMID:23512198 | located in, EXP PMID:23871831; EXP PMID:29522376; IEA
- FBXL2: is active in, IBA | located in, TAS PMID:10508920
- FBXO10: is active in, IBA | located in, IDA PMID:23431138; EXP PMID:31570756; IEA
- FBXO11: is active in, IBA | located in, IDA PMID:16487488
- FBXO2: is active in, IBA | located in, IDA PMID:21378169; IEA
- FBXO22: located in, EXP PMID:37979583; EXP PMID:39223933; IEA
- FBXO24: is active in, NAS PMID:39384743
- FBXO28: is active in, IDA PMID:27754753
- FBXO31 (F-box protein 31): is active in, IDA PMID:24828503; IDA PMID:30171069 | located in, IEA
- FBXO32: is active in, IDA PMID:30171069; IBA | located in, IDA PMID:26768247; IEA
- FBXO38: is active in, IBA | located in, IDA PMID:24207122; ISS; IEA
- FBXO4: located in, IDA PMID:21378169; ISS; IEA
- FBXO45: is active in, IC PMID:29997255 | located in, IEA
- FBXO5: is active in, IBA | located in, IDA PMID:11988738; IEA
- FBXO6: is active in, IBA | located in, IDA PMID:19716789; IEA
- FBXO7: located in, EXP PMID:16096642; IDA PMID:16510124; EXP PMID:18495667; IDA (part of primary neuron (sensu Teleostei); part of layer of hippocampus; part of cerebral cortex neuron; part of neuron; part of globus pallidus) PMID:21347293; 5 more
- FBXO9: is active in, IBA | located in, IDA PMID:23263282; IEA
- FBXW5: located in, IDA PMID:21725316; IEA
- FBXW7: is active in, IBA | located in, EXP PMID:17558397; IDA (part of neuron; part of brain) PMID:23858059; NAS PMID:25897075; EXP PMID:28007894; 2 more
- FBXW8: is active in, IDA PMID:17205132; IDA PMID:18498745 | located in, IEA
- FCRLA: located in, EXP PMID:11754007; EXP PMID:11891275; EXP PMID:15551350; IDA PMID:15815692; 1 more
- FCRLB: located in, EXP PMID:15551350; EXP PMID:15676285; IDA PMID:15815692; IEA
- FEM1A: is active in, IDA (part of macrophage) PMID:16424369 | located in, IEA
- FEM1B: is active in, IDA PMID:24076122 | located in, IDA PMID:19330022; IEA
- FER: located in, IDA PMID:1990274; IEA
- FERMT1: located in, IDA (part of keratinocyte) PMID:18528435
- FERMT2: located in, IDA (part of keratinocyte) PMID:18528435; IDA PMID:22699938; IDA (part of endothelial cell of umbilical vein) PMID:28799653; IEA
- FES: located in, IDA PMID:11339827
- FGF13: is active in, IBA | located in, EXP PMID:10644718; ISS; IEA; ISS (part of regular ventricular cardiac myocyte) PMID:21817159
- FGFR2: located in, IDA (part of smooth muscle cell; part of urinary bladder; part of urothelial cell) PMID:16597614; IDA PMID:17471512
- FH: located in, IDA PMID:27037871; TAS PMID:8200987
- FHIT: is active in, IBA | located in, IDA PMID:15007172; EXP PMID:15313915; IEA
- FHL1: located in, IDA PMID:21702045; IEA
- FHL2: located in, EXP PMID:11813260; EXP PMID:16652157; IEA
- FHOD1: is active in, IBA | located in, TAS PMID:10352228; IEA
- FKBP1A: located in, IDA PMID:12443530
- FKBP1B: located in, IDA PMID:12443530; IEA
- FKBP4: located in, TAS PMID:2378870
- FKBP5: is active in, IC PMID:28147277 | located in, ISS; IEA
- FKBP6: is active in, IBA | located in, EXP PMID:36150389; ISS; IEA
- FLCN (folliculin): located in, IDA PMID:17028174; IDA PMID:18663353; IDA PMID:22965878
- FLG2: located in, IDA (part of stratum corneum of epidermis) PMID:19384417; IEA
- FLNA: located in, IDA PMID:15684392; IDA PMID:21914078; IDA PMID:25468996
- FLNB: located in, HDA PMID:16791210
- FLNC: located in, IDA PMID:12393796; IDA PMID:25351925; IEA
- FLT4: located in, EXP PMID:16452200; EXP PMID:20445537; IEA
- FMNL3: located in, IDA PMID:21834987; IEA
- FMR1: is active in, IDA PMID:31439799; IDA PMID:9259278 | located in, EXP PMID:10196376; EXP PMID:12837692; IDA PMID:15381419; TAS PMID:16407062; 14 more
- FNBP1L: located in, IDA PMID:22684256; IEA
- FNIP1: is active in, IBA | located in, IDA PMID:17028174; IDA PMID:18663353; IEA
- FNIP2: is active in, IBA | located in, IDA PMID:18403135; IDA PMID:18663353; IDA PMID:19137017; IEA
- FNTA: is active in, IBA | located in, TAS PMID:8599089
- FOLH1: located in, EXP PMID:9809977; IEA
- FOXK1: located in, IDA PMID:25402684; EXP PMID:25805136; EXP PMID:25852164; IDA PMID:29861159; 1 more
- FOXM1: located in, IDA PMID:27399334; IDA PMID:32606397; IEA
- FOXO1: located in, IDA PMID:11237865; IDA PMID:11311120; IDA PMID:12228231; EXP PMID:19221179; 5 more
- FOXO3: located in, IDA PMID:10102273; IDA PMID:15084260; IDA PMID:16751106; IDA PMID:20371612; 3 more
- FOXO4 (forkhead box O4): located in, IDA PMID:16964248; IEA
- FOXP3: located in, NAS PMID:16903909; IDA PMID:22678915; IEA
- FOXR1: located in, EXP PMID:25609838; IDA PMID:34723967; IEA
- FPGS: is active in, IBA | located in, TAS PMID:1409616; EXP PMID:8662720; IEA
- FPGT: located in, TAS PMID:9804772; IEA
- FPR1: located in, ISS (part of astrocyte; part of microglial cell); IEA
- FPR2: located in, IDA (part of macrophage) PMID:11689470; ISS (part of microglial cell; part of astrocyte)
- FRAT1: is active in, IBA | located in, IDA PMID:12223487; IDA PMID:12556519; IEA
- FRG1: located in, EXP PMID:20970242; EXP PMID:21699900; IEA
- FRK: is active in, IDA PMID:7696183 | located in, IEA
- FRMD4A: located in, IMP PMID:27044754
- FRMD6: located in, IDA PMID:16137681; IEA
- FSCN1: is active in, IBA | located in, IDA PMID:9571235
- FSHB: located in, IDA PMID:14602737; IEA
- FTCD: located in, TAS PMID:10029623
- FTH1: is active in, IBA | located in, EXP PMID:26436293; IEA
- FTO: located in, IDA PMID:28002401; EXP PMID:30197295; IEA
- FTSJ1: is active in, IBA | located in, EXP PMID:32558197; IEA
- FUBP3: is active in, IBA | located in, IDA PMID:19087307
- FUCA1: located in, TAS PMID:4074382
- FXR1: is active in, IDA PMID:39106863; IDA PMID:9259278; IEA; ISS PMID:35951695; 1 more | located in, IMP PMID:30770808; TAS PMID:7781595; IEA
- FXR2: located in, TAS PMID:9259278; IEA | part of, IDA PMID:7489725
- FYB1: located in, EXP PMID:9671755; IEA
- FYN: located in, EXP PMID:15537652; EXP PMID:8206991; IEA
- FZD10: located in, IDA PMID:16007199
- FZD2: located in, IDA PMID:19038973
- FZD3: located in, IDA PMID:19038973
- FZD9: located in, IDA PMID:19038973; IDA PMID:20458727
- G3BP1: located in, IDA PMID:30510222; IPI PMID:31981475
- G3BP2: located in, NAS PMID:23279204; EXP PMID:30404792; IEA
- GAB2 (GRB2 associated binding protein 2): is active in, IBA | located in, IDA PMID:19172738; IEA
- GABARAPL2: located in, IDA PMID:21669198
- GADD45A: is active in, IBA | located in, IDA PMID:9827804
- GADD45B: is active in, IBA | located in, IDA PMID:9827804
- GADD45G: is active in, IBA | located in, IDA PMID:9827804
- GALK1: located in, IDA PMID:8908517; IEA
- GAN: is active in, IBA | located in, IDA PMID:19424503; IEA
- GAPDH: located in, IDA PMID:11785981; IDA PMID:24507776; ISS; IEA
- GARS1 (glycyl-tRNA synthetase 1): is active in, IBA | located in, EXP PMID:17035524; EXP PMID:17529987; EXP PMID:26327585; TAS PMID:7961834; 1 more
- GAS2L1: is active in, IBA | located in, IDA PMID:12584248
- GAS2L2 (growth arrest specific 2 like 2): is active in, IBA | located in, IDA PMID:12584248
- GAS2L3: located in, EXP PMID:21561867; IEA
- GAS6: located in, IDA (part of retinal pigment epithelial cell) PMID:18395422
- GATA2: located in, IDA (part of endothelial cell of umbilical vein) PMID:27780851
- GBF1: located in, EXP PMID:22573891; EXP PMID:31519766; IEA
- GBP1: located in, IDA PMID:17266443; IDA PMID:21151871
- GBP2: located in, IDA PMID:21151871; IEA
- GBP3: located in, IDA PMID:17266443; IEA
- GBP5: located in, IDA PMID:17266443; EXP PMID:21151871; IEA
- GCA: located in, TAS PMID:1530588; EXP PMID:1737748; IEA
- GCH1: is active in, IBA | located in, IDA PMID:10907721; EXP PMID:12176133; EXP PMID:16778797; EXP PMID:2463916; 1 more
- GCHFR: is active in, IBA | located in, IDA PMID:16778797
- GCK (glucokinase): located in, EXP PMID:10456334; EXP PMID:24187134; IEA
- GCKR: located in, EXP PMID:10456334; ISS; IEA
- GCN1: located in, NAS PMID:9234705; ISS; IEA
- GDF15: located in, IDA PMID:25893289
- GDF3: located in, EXP PMID:19864492; IDA (part of hippocampal neuron; part of brain) PMID:21805089; IEA
- GDI1 (GDP dissociation inhibitor 1): located in, IDA; EXP PMID:19570034; IEA
- GDI2: located in, TAS PMID:16130169; IEA
- GDPD1: located in, EXP PMID:18991142; IEA
- GEMIN4: located in, TAS PMID:10725331; IEA
- GEMIN5: located in, IDA PMID:11714716; EXP PMID:19750007; EXP PMID:20513430; EXP PMID:25911097; 2 more
- GEMIN6: located in, IDA PMID:11748230; IEA
- GEMIN7: located in, IDA PMID:12065586; IEA
- GEMIN8: located in, EXP PMID:16434402; IDA PMID:17023415; IEA
- GET3: located in, EXP PMID:17382883; EXP PMID:21444755; TAS PMID:9736449; IEA
- GET4: located in, IDA PMID:21636303
- GFAP: located in, EXP PMID:12058025; IDA PMID:12355421; IEA
- GGPS1: located in, IMP PMID:32403198; IEA
- GHRHR: located in, IDA PMID:10461027
- GID8: located in, IDA PMID:17467196; EXP PMID:24143168; EXP PMID:28829046; IEA
- GINS1: located in, IDA PMID:10942595; IEA
- GIPC1: located in, EXP PMID:32413282; EXP PMID:9770488; TAS; ISS; 1 more
- GIT1: located in, EXP PMID:11896197; IEA
- GJA1 (gap junction protein alpha 1): located in, IDA PMID:24210816; IDA (part of embryonic stem cell) PMID:30599359; IEA
- GLA: is active in, IBA | located in, IMP PMID:1332979
- GLB1: located in, IDA (part of coronary artery; part of aortic endothelial cell) PMID:11927518; IEA
- GLE1: is active in, IBA | located in, EXP PMID:12668658; IEA
- GLI1: is active in, IDA PMID:24076122 | located in, IDA PMID:10504446; IDA PMID:10559945; EXP PMID:10806483; IDA PMID:11238441; 5 more
- GLI3: located in, IDA PMID:10077605; IDA PMID:10375510; IDA PMID:11238441; IDA PMID:12435627; 2 more
- GLO1: located in, TAS PMID:16130169
- GLRB: located in, EXP PMID:12684523; EXP PMID:35526563; IEA
- GLRX3: located in, NAS PMID:32910989
- GLUD1 (glutamate dehydrogenase 1): located in, IDA PMID:18688271
- GLYCTK: is active in, IBA | located in, IDA PMID:16753811
- GMDS: located in, IC PMID:9525924
- GMEB1: is active in, IDA PMID:31046799 | located in, IEA
- GMNN: located in, IDA PMID:21543332; IEA
- GMPPA: is active in, IBA | located in, EXP PMID:24035193; IEA
- GMPPB: is active in, IBA | located in, IDA PMID:23768512; IEA
- GNA11: is active in, IBA | located in, IDA (part of testis) PMID:18703424; TAS PMID:9175863; IEA
- GNA13: is active in, IBA | located in, IDA (part of Leydig cell; part of seminiferous tubule epithelium) PMID:18703424; IEA
- GNAI1: is active in, IBA | located in, IDA PMID:17635935; IEA
- GNAI2: is active in, IBA | located in, IDA PMID:17635935; IEA
- GNAI3: is active in, IBA | located in, IDA PMID:17635935; IEA
- GNAQ: is active in, TAS PMID:9175863; IBA
- GNAS: located in, IDA (part of sympathetic neuron; existence overlaps cell differentiation; part of chromaffin cell) PMID:20862257; IDA; ISS | is active in, IBA
- GNB1L: located in, IDA PMID:37541219; IEA
- GOLGA4 (golgin A4): located in, IDA PMID:15265687; IEA
- GOPC: located in, IDA PMID:11707463; IEA
- GORAB: located in, EXP PMID:15781263; ISS; IEA
- GOT1: located in, IDA PMID:7060339; IEA
- GPATCH3: located in, IDA PMID:28397860; IEA
- GPBAR1: located in, IDA (existence overlaps cellular response to bile acid) PMID:12524422
- GPBP1: located in, EXP PMID:12842993; IEA
- GPD1: located in, EXP PMID:7772607; IEA
- GPI: located in, EXP PMID:11437381; IEA
- GPLD1: located in, IDA (part of liver) PMID:19135435; ISS
- GPN1: located in, IDA PMID:11058119; IDA PMID:20855544; IDA PMID:25241168; IEA
- GPN3: located in, IDA PMID:25241168; EXP PMID:29029378; IEA
- GPR143: located in, TAS PMID:10471510
- GPR15: located in, IDA PMID:11696454
- GPR37: located in, IDA PMID:16443751
- GPS1 (G protein pathway suppressor 1): located in, IDA PMID:24421388; IEA
- GPSM2: located in, IDA PMID:11781568; EXP PMID:15632202; EXP PMID:22074847; IEA
- GPX1: located in, IDA PMID:10833429; ISS; IEA
- GPX2: located in, TAS PMID:8428933
- GPX4: located in, EXP PMID:11115402; IEA
- GRAP: is active in, IBA | located in, TAS PMID:8647802
- GRAP2: is active in, IBA | located in, IDA PMID:21179510; TAS PMID:9878555; IEA
- GRB10: located in, TAS PMID:9006901; IEA
- GRB14 (growth factor receptor bound protein 14): is active in, IBA | located in, IDA PMID:11278563; EXP PMID:15210700; EXP PMID:19648926; IEA
- GRB2: is active in, IBA | located in, IDA PMID:21179510; EXP PMID:30282717; EXP PMID:37328606; IEA
- GRB7: located in, EXP PMID:10893408; EXP PMID:12021278; EXP PMID:18853468; IEA
- GRIN1 (glutamate ionotropic receptor NMDA type subunit 1): located in, ISS PMID:17526495
- GRIN2B: located in, ISS PMID:17526495
- GRK2: located in, IDA PMID:17986524; ISS; IEA
- GRK5: is active in, IBA | located in, TAS PMID:7685906; IEA
- GRSF1: located in, EXP PMID:23473034; IDA PMID:8036161; IEA
- GSDMB: located in, EXP PMID:18038310; IEA
- GSDMC: located in, IDA PMID:11223543
- GSK3B: is active in, IBA | located in, IDA PMID:12223487; IDA PMID:14744935; IDA PMID:15448698; IDA PMID:18787224; 7 more
- GSKIP (GSK3B interacting protein): is active in, IBA | located in, IDA PMID:16981698; IDA PMID:20007971; IEA
- GSN: located in, IDA (part of T cell) PMID:23575248
- GSPT1: located in, NAS PMID:16777602
- GSPT2: located in, NAS PMID:16777602; IEA
- GSTCD: is active in, IBA | located in, IDA PMID:24058608; IEA
- GSTM1: located in, IDA PMID:8373352; IEA
- GSTM2: located in, IDA PMID:2034681; IDA PMID:8373352; IEA
- GSTM3: located in, IDA PMID:8373352; IEA
- GSTM4: located in, IDA PMID:8373352; IEA
- GSTO1: is active in, IBA | located in, IDA PMID:11511179; IEA
- GSTP1 (glutathione S-transferase pi 1): located in, TAS PMID:16130169; EXP PMID:19269317; IEA
- GSX2: located in, IMP PMID:31412107; IEA
- GTPBP3: is active in, IBA | located in, EXP PMID:33619562; IDA PMID:33619562; IEA
- GTPBP4: located in, IDA PMID:17210637
- GYG1: is active in, ISS; IBA | located in, ISS; IEA
- GYG2: is active in, ISS; IBA | located in, ISS; IEA
- GZF1: located in, EXP PMID:14522971; IEA
- GZMA: is active in, IDA PMID:20038786; IDA PMID:34022140
- GZMB: is active in, IDA PMID:20038786; ISS (part of hepatocyte)
- HABP4: is active in, IBA | located in, EXP PMID:14699138; EXP PMID:16455055; IDA PMID:16879614; IDA PMID:19523114; 3 more
- HAGH: located in, EXP PMID:15117945; IEA
- HAND1: located in, IDA PMID:11802795
- HAPSTR1: located in, IDA PMID:35776542; IEA
- HAT1: located in, EXP PMID:20148353; NAS PMID:22615379; IEA
- HAX1: located in, EXP PMID:23164465; EXP PMID:25298122; IEA
- HBS1L: located in, EXP PMID:28204585; IEA
- HCFC1: located in, IDA PMID:10623756; EXP PMID:12235138; IDA PMID:20091349; IEA
- HCFC2 (host cell factor C2): located in, IDA PMID:10196288; IEA
- HCLS1 (hematopoietic cell-specific Lyn substrate 1): located in, IDA PMID:23001182; ISS; IEA
- HDAC1: located in, TAS PMID:12711221; IEA
- HDAC10: is active in, IBA | located in, EXP PMID:11677242; IDA PMID:11726666; EXP PMID:11739383; IDA PMID:11861901; 2 more
- HDAC2: located in, TAS PMID:12711221; IDA PMID:24970816; IEA
- HDAC3: located in, TAS PMID:12711221; IDA PMID:25190803; IEA
- HDAC4 (histone deacetylase 4): is active in, IBA | located in, IDA PMID:10869435; IDA PMID:19281832; IEA
- HDAC5: is active in, IBA | located in, IDA PMID:10869435; IDA PMID:11081517; IEA | part of, IDA PMID:26157139
- HDAC6: is active in, IBA | located in, EXP PMID:12024216; TAS (part of neuron) PMID:19457097; IDA PMID:24687993; IDA PMID:26246421; 4 more
- HDAC7: is active in, IBA | located in, IDA PMID:16980613; IDA PMID:17997710; IEA
- HDAC8: located in, TAS PMID:12711221; EXP PMID:15772115; EXP PMID:16538051; IEA
- HDAC9: is active in, IBA | located in, IDA PMID:12590135; TAS PMID:12711221; IDA PMID:20188095
- HDGF: located in, EXP PMID:11751870; EXP PMID:26845719; IDA PMID:26845719; TAS PMID:7929202; 1 more
- HEBP2 (heme binding protein 2): is active in, IBA | located in, IDA PMID:17098234; IEA
- HECA (HECA ribonucleoprotein granule regulator): located in, IDA PMID:19643820
- HELB: located in, IDA PMID:15146062; IEA
- HELZ: located in, IDA PMID:21765940; IEA
- HELZ2: located in, IDA PMID:37602378; IEA
- HEMK2: located in, IDA PMID:34948388
- HEPACAM: located in, EXP PMID:15885354; EXP PMID:15917256; IEA
- HERC1: located in, TAS PMID:8861955
- HERC2 (HECT and RLD domain containing E3 ubiquitin protein ligase 2): is active in, IBA | located in, IDA PMID:20304803; IEA
- HERC5: is active in, IDA PMID:16407192; IBA | located in, IDA PMID:10581175; EXP PMID:22093708; IEA
- HEXIM1: is active in, IBA | located in, IDA PMID:12581153; EXP PMID:17395637; IEA
- HHEX: located in, IDA PMID:12554669; IDA PMID:12826010; IEA
- HID1: located in, IDA PMID:21337012; IEA
- HIF1A: located in, IDA PMID:19651758; IDA PMID:24048733; EXP PMID:9822602; IEA
- HIF1AN: is active in, IBA | located in, IDA PMID:14734545; IEA
- HIF3A: located in, EXP PMID:19694616; IEA
- HINT1: is active in, IBA | located in, IDA PMID:10958787; EXP PMID:16014379; EXP PMID:19112177; IDA PMID:8812426; 1 more
- HINT3: located in, IMP PMID:17870088; IEA
- HIP1: located in, IDA PMID:11604514; TAS PMID:9140394; IEA
- HIPK1: is active in, IBA | located in, IDA PMID:15701637; EXP PMID:18219322; EXP PMID:19646965; IDA PMID:28289210; 1 more
- HIPK2: is active in, IBA | located in, IDA PMID:33591310; ISS; IEA
- HKDC1: located in, IDA PMID:30085091; IEA
- HMBOX1 (homeobox containing 1): located in, EXP PMID:16825764; EXP PMID:19728927; IDA PMID:19757162; IEA
- HMGB1 (high mobility group box 1): located in, EXP PMID:11154118; EXP PMID:12231511; EXP PMID:17114460; EXP PMID:20819940; 5 more
- HMGB2: located in, IDA PMID:11909973; EXP PMID:23877675; IEA
- HMGCS1: located in, TAS PMID:7913309; IEA
- HMGN2: located in, IDA PMID:16204630; IEA
- HMMR: located in, IDA PMID:31429579; IEA
- HNF1A: located in, IDA PMID:12530534; IDA PMID:15355349; IEA
- HNF4A: located in, IDA PMID:14563941
- HNMT: located in, IDA PMID:26206890; IEA
- HNRNPA1: located in, EXP PMID:17229681; EXP PMID:17289661; IDA PMID:8521471; IEA
- HNRNPA2B1: located in, EXP PMID:10772824; EXP PMID:17289661; IDA PMID:24356509; EXP PMID:31320558; 2 more
- HNRNPDL: located in, EXP PMID:11705999; EXP PMID:12406575; IEA
- HNRNPK: is active in, IBA | located in, EXP PMID:1729596; IDA PMID:33174841; IEA
- HNRNPL: located in, EXP PMID:17289661; IDA PMID:33174841; IEA
- HNRNPR: located in, EXP PMID:17289661; IEA
- HNRNPU: located in, EXP PMID:19029303; IEA
- HOMER2: is active in, IBA | located in, IDA PMID:25816005; IEA
- HOOK1 (hook microtubule tethering protein 1): is active in, IBA | located in, IDA PMID:15471887; IEA
- HOOK2: is active in, IBA | located in, EXP PMID:32073997; IEA
- HOXA10: located in, IDA PMID:15213244
- HOXA9: located in, EXP PMID:15657436; IEA
- HPCA: located in, IDA PMID:28398555
- HPD: located in, IDA PMID:41317403; ISS; IEA
- HPGDS: located in, TAS PMID:9353279; IEA
- HPRT1: located in, IDA PMID:6300847; IEA
- HPS1: located in, TAS PMID:10625677; IDA PMID:12756248
- HPS4: located in, IDA PMID:12756248
- HRAS: located in, TAS PMID:10842192; IEA
- HRNR: located in, IDA (part of corneocyte; part of stratum corneum of epidermis; part of keratinocyte) PMID:21282207
- HSCB: located in, IDA PMID:20668094; EXP PMID:29309586; IEA
- HSD17B10: located in, TAS PMID:9338779
- HSD17B11: located in, IDA PMID:12697717
- HSD17B13: located in, EXP PMID:30415504; IEA
- HSD17B14: located in, EXP PMID:17067289; IEA
- HSF1: located in, IDA PMID:10413683; IDA PMID:10747973; IDA PMID:12917326; EXP PMID:15661742; 7 more
- HSP90AA1: located in, IDA PMID:10791971; ISS; IEA
- HSP90AB1: located in, IDA PMID:10791971; IDA PMID:11785981; IDA PMID:16580629; IDA PMID:18239673; 3 more
- HSPA1A: is active in, IBA | located in, IDA PMID:10859165; IDA PMID:11785981; TAS PMID:16130169; IDA PMID:24061851; 3 more
- HSPA1B: is active in, IBA | located in, IDA PMID:10859165; TAS PMID:16130169; IDA PMID:24061851; IDA PMID:24790089; 2 more
- HSPA5: is active in, IBA | located in, IDA PMID:22689054; ISS; IEA
- HSPA6: is active in, IBA | located in, IDA PMID:24061851
- HSPA8: is active in, IDA PMID:17289661; IBA | located in, IEA
- HSPA9: is active in, IBA | located in, EXP PMID:24625977; TAS PMID:7684501; IEA
- HSPB1: is active in, IDA (part of colon epithelial cell) PMID:18005709; IBA | located in, EXP PMID:10777697; TAS PMID:10859165; TAS PMID:16130169; IDA PMID:19464326; 2 more
- HSPB2: is active in, IBA | located in, IDA PMID:19464326; IEA
- HSPB3: is active in, IBA | located in, IDA PMID:19464326; IEA
- HSPB6: is active in, IBA | located in, IDA PMID:19464326; IEA
- HSPB7: is active in, IBA | located in, IDA PMID:19464326; IEA
- HSPB8: is active in, IBA | located in, IDA PMID:19464326; IDA PMID:28144995; IEA
- HSPB9: is active in, IBA | located in, IDA PMID:19464326; IEA
- HSPD1: located in, IDA PMID:21328542; IEA
- HSPH1: located in, IDA PMID:9931472; IEA
- HTATIP2: located in, IDA PMID:15282309; IEA
- HTR2B: located in, IDA PMID:15925089; IEA
- HTR4: located in, IDA PMID:15925089
- HTT: located in, IDA PMID:15064418; IDA PMID:15654337; IPI PMID:16476778; IMP PMID:17947297; 3 more
- HUWE1: is active in, IBA | located in, IDA PMID:19713937; IEA
- HYAL2: located in, IDA PMID:17170110
- HYLS1: located in, IDA PMID:15843405; IEA
- HYPK: located in, IDA PMID:17947297; EXP PMID:20154145; IEA
- IARS1: located in, IDA PMID:22424946; NAS PMID:32644155; TAS PMID:7721108; IDA PMID:8052601; 1 more
- IBTK (inhibitor of Bruton tyrosine kinase): is active in, IBA | located in, IDA PMID:11577348; IEA
- ICA1 (islet cell autoantigen 1): located in, TAS PMID:8326004; IEA
- ID2: colocalizes with, IDA PMID:16311606 | located in, IDA PMID:20861012; IEA; ISS
- IDE: located in, IDA (part of cerebral cortex neuron) PMID:18226493; IDA PMID:23525105; IDA PMID:9231799
- IDO2: is active in, IBA | located in, IEA; ISS PMID:17499941
- IER2: located in, IDA PMID:22120713; IEA
- IER5 (immediate early response 5): located in, IDA PMID:25816751; IEA
- IFI16: is active in, IDA PMID:30104205 | located in, EXP PMID:22691496; EXP PMID:30104205; IEA
- IFI35: located in, EXP PMID:10779520; IDA PMID:10950963; EXP PMID:8288566; IEA
- IFIH1 (interferon induced with helicase C domain 1): is active in, IDA PMID:11805321; IBA | located in, IDA PMID:28031478; EXP PMID:32169843; IDA PMID:33727702; IEA
- IFIT1: located in, IDA PMID:19008854; IDA PMID:21642987; IEA
- IFIT2: located in, IDA PMID:21190939; IEA
- IFIT3: located in, IDA PMID:17050680; IDA PMID:18706081; IEA
- IFNL4: located in, IDA PMID:23291588; IEA

GO term: cytoplasm
The contents of a cell excluding the plasma membrane and nucleus, but including other subcellular structures.
Identifier: GO:0005737
Parent terms: is a cellular anatomical structure; part of intracellular anatomical structure
Child terms with annotated genes: cytoplasmic ubiquitin ligase complex (13); protein phosphatase type 1 complex (23); cytoplasmic exosome (RNase complex) (14); cytoplasmic cyclin-dependent protein kinase holoenzyme complex (2); phagophore assembly site (36); polkadots (2); mitochondrion (1761); vacuole (912); endoplasmic reticulum (2141); endoplasmic reticulum-Golgi intermediate compartment (140); Golgi apparatus (1578); cytosol (5163); eukaryotic translation initiation factor 2 complex (5); eukaryotic translation initiation factor 2B complex (5); eukaryotic translation initiation factor 3 complex (16); eukaryotic translation elongation factor 1 complex (5); nascent polypeptide-associated complex (5); cytoplasmic microtubule (121); neurofilament (12); cell cortex (325); acetolactate synthase complex (1); phosphorylase kinase complex (5); protein farnesyltransferase complex (2); Rab-protein geranylgeranyltransferase complex (4); phenylalanine-tRNA ligase complex (2); eukaryotic translation initiation factor 4F complex (13); sarcoplasm (87); glutamate-cysteine ligase complex (2); translation release factor complex (3); membrane coat (96); SNARE complex (46); SCAR complex (11); PAN complex (2); cytoplasmic vesicle (2624); N-terminal protein acetyltransferase complex (10); G-protein beta/gamma-subunit complex (2); mitochondrial cloud (1); Atg12-Atg5-Atg16 complex (6); proteasome storage granule (19); methylosome (14); pICln-Sm protein complex (6); SMN-Sm protein complex (18); Scrib-APC-beta-catenin complex (2); keratohyalin granule (4); cytoplasmic ribonucleoprotein granule (249); UFD1-NPL4 complex (2); microbody (149); glycogen granule (4); RAVE complex (4); contractile muscle fiber (251); multi-eIF complex (2); translation initiation ternary complex (1); tricarboxylic acid cycle heteromeric enzyme complex (14); electron transfer flavoprotein complex (2); pyruvate dehydrogenase (lipoamide) phosphatase complex (2); perinuclear region of cytoplasm (754); signal recognition particle (162); Ski complex (3); germ plasm (28); phagophore (3)
